Set: SNU5 STOMACH
Species: Homo sapiens
Database: Enrichr library Cancer Cell Line Encyclopedia
Set type: genes highly expressed in a cancer cell line relative to other lines
Resource: https://portals.broadinstitute.org/ccle/home

Genes (165):
A1CF, ABCD1, ACE2, ADAM3A, AGPAT2, ANAPC10, ANKIB1, ANKRD40CL, ANO3, ANXA10, ANXA13, AQP11, ASB4, BATF2, BCO1, BCO2, BTNL3, BTNL8, C4BPB, C8G, CACNG5, CALB2, CD14, CDH17, CDHR2,
CDHR5, CDK8, CDX2, CEACAM8, CEP126, CFAP69, CIDEC, CLCN2, CLDN2, CLRN3, COL28A1, CPM, CREB3L3, CST13P, CYP3A5, DMBT1, DNAH12, DUS4L, ERICH4, ERLN, ESRRA, FAM151A, FOXB1, GAL3ST1, GATAD1,
GCNT3, GCOM1, GLYCTK, GPR31, GTPBP10, GUCA2A, GUCA2B, H2AP, HKDC1, HNF4G, HOXB8, HOXD12, HTR1D, IGFBP1, IL1RAPL1, ING3, IRGC, KCNQ3, KLHL11, KRIT1, KRT20, KRT3, LGALS2, LGALS4, LIPC,
LMO4, LMTK2, LOC100133308, LOC100505903, LOC100505918, LOC100505928, LOC100505960, LOC100506267, LOC100506983, LOC100507047, LOC100507058, LOC100507410, LOC100507540, LOC100652996, LOC285796, LOC93432, LRRC66, MAP3K13, MIA2, MLX, MOGAT3, MSI2, MUC13, MYO15B, MYO1H,
MYO7B, MYRF, NGEF, NHERF4, NMUR2, NOS3, NOX4, NR0B2, NR1I2, NR5A2, NTSR1, OR2S2, P2RX6, P2RY2, PAQR9, PARD6B, PDK4, PEX1, PHETA1, PNPLA1, PPP1R1B, PSMC2, PTPRH, RBM48, REC8,
RSPH1, SBSPON, SEM1, SERPINA3, SERPINB9, SGK2, SLC15A1, SLC16A5, SLC25A26, SLC26A3, SLC51B, SLC6A20, SLC7A9, SMAD5-AS1, SSUH2, ST7-AS1, SYTL5, TAAR2, TAAR3P, TBC1D32, TECTB, TLDC2, TM4SF18, TM4SF4, TMC7,
TMEM151A, TMEM176A, TMEM176B, TMEM207, TNFRSF11A, TREH, TRIM15, TRPC6, TTLL6, TUBAL3, UMODL1-AS1, VNN1, VPS50, XK, XRCC4
